Gene set: Mouse 356 Astro
Species: Mus musculus
Database: Enrichr library Allen Brain Atlas 10x scRNA 2021
Set type: marker genes of a cell type
Resource: https://portal.brain-map.org/

Up-regulated or higher (72):
Acsl3, Acss1, Adk, Agl, Aldoc, Arhgap5, Asrgl1, Atp1a2, Atp1b2, Bcan, Cep85l, Clu, Cspg5, Cst3, Dbx2, Ddhd1, Dtna, Fermt2, Glud1, Glul, Gm35188, Gm3764, Gna13, Gpc5, Grm3,
Gstm5, Hdac8, Htra1, Luzp2, Macf1, Malat1, Maml2, Mmd2, Msi2, mt-Atp6, mt-Co3, mt-Cytb, Mt1, Mt2, Mt3, Myo6, Ndrg2, Nhsl1, Nim1k, Paqr8, Phka1, Plpp3, Pnpla7, Prdx6, Prex2,
Ptch1, Ptprz1, Qki, Rgs20, Sash1, Sat1, Sfxn5, Slc27a1, Slc4a4, Slc6a11, Son, Sox9, Sparcl1, St3gal4, Stox2, Tprkb, Tril, Trpm3, Trps1, Ttyh1, Wdr17, Zbtb20

Down-regulated or lower (617):
Nbea, Cnot6, AC149090.1, Rpl29, Aak1, Fus, Ddx3x, Ube3c, Kif21a, Eif4g3, Hnrnpa2b1, Aplp2, GM26733, Kalrn, Marchf6, Strn3, Aff4, Taf1c, Bmpr2, Sltm, Arl3, Nsf, Ktn1, Oxct1, Uqcrq,
Grin2b, Mycbp2, Trappc9, Atrn, Dip2b, Rpl9-ps6, Nudcd3, Ptma, Calm1, Ptprd, Gbf1, Hmg20a, Kansl1, Cdk12, Cpeb3, Rplp0, Crebbp, Ptms, Tmed2, Ncoa2, Cox7c, Rab6a, Rhoa, Apc, Hmgn1,
Rpl36, Tmem256, Rbm26, Ndufb9, Eml6, Grik2, Selenok, Ddx17, Elavl1, Pcmtd1, Fbxl17, Il1rapl1, Rpl6, Ambra1, Cox7a2, Hivep2, Wbp2, Pja2, Ywhae, Prkcb, Zfp638, Tle5, Ndufb10, Bicd1, Rbbp6,
Brk1, Herc1, Itch, Dynlrb1, Mrfap1, Fto, Cdk14, Eef1g, Dpysl2, Cox6b1, Phf20, Rpl21, Uba52rt, Sec62, Rabgap1, Nedd4l, Setbp1, Rpl8, Ube2d3, Slc25a23, Rps11, Zfp36l1, Atp8a1, Sumo1, Atp2b2,
Atp2c1, Rps29, Gm49164, Eef2, Atp5f1d, Atp5mc1, Taok1, Ppp1r9a, Akap9, Tulp4, Ankhd1, Phf20l1, Wac, Itfg1, Scfd1, Ank, Ccnt2, Eif1, Map2, Dock3, Gabarap, Kcnq1ot1, Zcchc7, Phactr1, Ptpn9,
Sorcs1, Pkm, Atp5mg, Gm10036, Vamp2, Heph, Ppp1r12a, Rheb, Mtcl1, Cops9, Rpl4, Eef1a1, Usp34, Itm2b, Atp6v0b, Atp5f1b, Gclm, Atp6v1g1, Arid1b, Rps4x, Brd4, Zeb2, Cox7b, Rpl27a, Arl8a,
Nudt3, Gm10073, Rpl24, Rtn3, Slc16a2, Nktr, Akap6, Akt3, Rabgef1, Syt11, Scmh1, Ddx5, Syt1, Camta1, Rabgap1l, Micos10, Cox7a2l, Mapk10, Nrxn3, Apba2, Ndufs4, Abhd18, Gnas, Pfdn5, Ppp1cb,
Arhgap35, Rab10, Slc25a4, Sdhb, Atp5mf, Ube2e2, Rpl19, 2900097C17RIK, Hook3, Cnbp, Eif5, Ahcyl2, Psap, Cap2, A230057D06Rik, Nf1, Rgs7bp, Kcna2, Mpc1, Atp5f1e, Lcor, Hnrnpk, Ndufa7, Zmym4, Emc10,
Acp1, Cox6a1, Gabarapl1, Txn2, Ndufa6, Gdi2, Rpl7, Fgf14, Macrod2, Aldoa, Rpl39, mt-Nd5, Fnip1, Atxn7l3b, Clasp1, Mrpl42, Tnks2, Itm2c, Mtif2, Cox6c, Chmp4b, Rtn1, Rpl26, Tmod2, Snap25,
Kcnd2, Rab14, Epc1, Fam171b, Rps5, Tmem234, Cdc42bpa, Srsf5, Mapk1, Gnb1, Bmyc, Thra, H2az1, Kcnma1, Kcnq3, Mbnl2, BC031181, Luc7l2, Sumo2, Sub1, Dtx3, Vmp1, Luc7l3, Cask, Atp5f1a,
Exoc6b, Igf2bp3, Rpl35a, Pdcd4, Zfr, Pum1, Rac1, Nol4, Zfp148, Csnk1a1, Hspa8, Rabep1, Gm10076, Atxn2, Dlc1, Nsd1, Ppia, Ddah1, Otud7a, Spop, Atp5mc2, Ssbp2, Ankrd12, Sdha, Mtdh,
Strbp, Slc25a3, Rpl28, Calm2, Arhgef9, Rbm6, Rabl6, Rpl37, Wdr33, Ubl3, Adgrl1, Ppp2r5c, Erc1, Capza2, Fgf12, Nbeal1, Mib1, Prelid3a, Pafah1b1, Sbf2, Dlg2, Krit1, Myo9a, Uqcr10, Eif4g2,
Mapre2, Ube2d2a, Rfx7, Rps3, Ube2h, Atp5mc3, Zmynd8, Syn2, Csde1, Srsf1, Rere, Rps16, Prkce, Top1, Kmt2e, Zfp706, Phf14, Cdc42, Thoc2, Rrm2b, Bbip1, Arpp19, Pi4ka, Atp1b1, Asxl2,
Clstn1, Atp6v0a1, R3hdm2, Tecpr2, Adam23, Sort1, Pbrm1, Tecr, Dynll2, Canx, Efhd2, Tspan3, Atrx, Araf, Hnrnph1, Nckap1, Gnaq, Reep5, Arglu1, Rpsa, Vamp4, Atp5mj, Arid1a, Rpl27-ps3, Immp1l,
Ube2r2, Dynll1, Astn1, Ttc3, Ankrd11, Atp5pb, Coxfa4, Fam168a, Uqcrh, Rps14, Rps19, Pura, Kidins220, Cttnbp2, Map1lc3a, Oxr1, Robo1, Rasal2, Ralgapa1, Atxn10, Acer3, Cdc37l1, Slc25a12, Ptges3, Large1,
Mtpn, Zmynd11, Prkca, Ube2k, Calr, Asap1, Atp5me, Manf, Rtn4, Epha5, Rpl14, Rps15, Atp6v1a, Tpt1, Cyrib, Gabbr1, Tmsb4x, Rps27rt, Ash1l, Clcn3, Nfix, Sbno1, Hsp90ab1, Atp2b1, Timm13,
Cisd1, Fbxo11, Btbd9, Ggnbp2, Pcsk1n, Eif1b, Akap8l, Tsc22d1, Rab1a, Higd2a, Mdh1, Prrc2c, Ywhab, Arf4, Dcaf6, D8Ertd738e, Pam, Nkain2, Gabbr2, Tra2b, Saraf, Gramd1b, Sptbn1, Arln, Hsbp1,
Csmd1, Kif5b, Psme4, Rps8, Bclaf1, Tmcc1, Fry, Cfl1, Pcbp2, Gsk3b, Rpl41, Ywhaz, Septin8, Gdi1, N4bp2l2, GM26694, Usp32, Lnpep, Nav2, Map4, Ctsb, Spag6l, Rplp1, Rpl11, Tma7,
Robo2, Gpx4, Uqcr11, Rpl18, Ppig, Tpi1, Ago3, Smim10l1, Ttc14, Ubr3, Nsd3, Ptprs, Actg1, Ankrd17, Cox14, Mllt3, Rmdn1, Braf, Add1, Nedd4, Dhx30, Uqcrb, Tom1l2, Tnrc6c, Rpl32,
Ncbp2as2, Wdr26, Ncor1, Arl6ip1, Celf1, Rpl18a, Eif4a2, Rsf1, Cltc, Rps24, Actb, Phip, Pebp1, Smg6, Mapt, Faf1, Clpp, Aplp1, Atp5if1, Camk1d, Npepps, E130114P18Rik, Septin7, Srek1, Rps27a,
Ppp6r3, Bsg, Selenof, Dst, Ubb, Pde4d, Grid1, Mff, Ap3s1, Kdm4c, Rbm25, Tanc2, Rbm5, Rpl23, Chd2, H3f3b, Meg3, Mlf2, Rbfox1, Smdt1, Cbx5, Cd47, Nt5c2, Pfn2, Hnrnpu,
Nedd8, Cdip1, Fau, Asic2, Trip12, Cycs, St13, Rps3a1, Hint1, Dip2c, Nrg1, Vps13b, Rps6, R3hdm1, Hmgb1, Srsf11, Eif4g1, Serinc1, Serf2, Srrm2, Nisch, Cntn1, Calm3, Rps23, Slc38a9,
Kif1a, Pde10a, Gigyf2, Nlk, Rps20, Ndufa2, Smarca2, Mrps33, Tra2a, Arhgap32, Oaz2, Ypel3, Chchd10, Prkn, Lncpint, Atxn1, Atp5pf, Dnmt3a, Atp2a2, Arih1, Sumf1, Clip3, Ndufb11, Stag1, Wdr89,
Bptf, Tspan5, Fyn, Fkbp1a, Rsrc2, Snhg11, Grip1, Hnrnpa3, Srpk2, Rps9, Kcnip4, Ubn2, Ube3a, Exoc4, Rims2, Acadl, Rab2a, Tmbim6, Ablim1, Chn1, Nrxn2, Cnot4, Trpm7, Rpl17, Ehmt1,
Mbd5, Nptn, Ap2b1, Pea15a, Srgap2, Anks1b, Sgip1, Insr, Snx3, Rpl10a, Rps25, Cdh11, Gpatch8, Rpl37a, Rock1, Birc6, Cox5a
